Organism: Sus scrofa
Source: Gene Ontology annotations
Aspect: cellular component
Evidence codes: IBA biological aspect of ancestor; IEA electronic annotation; ISS sequence or structural similarity

Genes annotated directly (4):
- APOA1 (apolipoprotein A1): is active in, IBA
- APOA5 (apolipoprotein A5): is active in, IBA
- APOA4 (apolipoprotein A4): is active in, IBA
- APOE (apolipoprotein E): is active in, IBA | located in, IEA; ISS

Genes annotated directly: located in, IEA (5):
- ARRDC1 (arrestin domain containing 1)
- HAS2 (hyaluronan synthase 2)
- HEXD (hexosaminidase D)
- LOC102158609 (phosphoethanolamine/phosphocholine phosphatase)
- PHOSPHO1 (phosphoethanolamine/phosphocholine phosphatase 1)

Further genes annotated to more specific terms (68):
- RAB11A (RAB11A, member RAS oncogene family)
- SRI (sorcin)
- GPRC5B (G protein-coupled receptor class C group 5 member B)
- CD86 (CD86 molecule)
- SCNN1B (sodium channel epithelial 1 subunit beta)
- ACE (angiotensin I converting enzyme)
- SLC9A3 (solute carrier family 9 member A3)
- SNX18 (sorting nexin 18)
- SNAPIN (SNAP associated protein)
- ALDOA (aldolase, fructose-bisphosphate A)
- BAG6 (BAG cochaperone 6)
- RAP2B (RAP2B, member of RAS oncogene family)
- PLAA (phospholipase A2 activating protein)
- GPRC5D (G protein-coupled receptor class C group 5 member D)
- PKD1 (polycystin 1, transient receptor potential channel interacting)
- LAMP2 (lysosomal associated membrane protein 2)
- SLC2A4 (solute carrier family 2 member 4)
- NAGLU (N-acetyl-alpha-glucosaminidase)
- SLC12A3 (solute carrier family 12 member 3)
- XPNPEP2 (X-prolyl aminopeptidase 2)
- HSPA8 (heat shock protein family A (Hsp70) member 8)
- EPCIP (exosomal polycystin 1 interacting protein)
- RAB5B (RAB5B, member RAS oncogene family)
- DICER1 (dicer 1, ribonuclease III)
- YBX1 (Y-box binding protein 1)
- AQP2 (aquaporin 2)
- SCNN1A (sodium channel epithelial 1 subunit alpha)
- EGF (epidermal growth factor)
- RAB4A (RAB4A, member RAS oncogene family)
- ICAM1 (intercellular adhesion molecule 1)
- TFRC (transferrin receptor)
- VASN (vasorin)
- CD47 (CD47 molecule)
- SERPINE1 (serpin family E member 1)
- ADAM15 (ADAM metallopeptidase domain 15)
- CD81 (CD81 molecule)
- ITGA2B (integrin subunit alpha 2b)
- AP3B1 (adaptor related protein complex 3 subunit beta 1)
- ABCB6 (ATP binding cassette subfamily B member 6)
- GPRC5A (G protein-coupled receptor class C group 5 member A)
- SERPINA5 (serpin family A member 5)
- CA4 (carbonic anhydrase 4)
- HSPD1 (heat shock protein family D (Hsp60) member 1)
- HSPA4 (heat shock protein family A (Hsp70) member 4)
- TMEM98 (transmembrane protein 98)
- RHOA (ras homolog family member A)
- LOC100521743 (cubilin-like)
- DEFB4A (defensin, beta 1)
- CD63 (CD63 molecule)
- ACY1 (aminoacylase 1)
- CD274 (CD274 molecule)
- ANXA1 (annexin A1)
- H2AC6 (H2A clustered histone 6)
- NSUN2 (NOP2/Sun RNA methyltransferase 2)
- FASLG (Fas ligand)
- CD9 (CD9 molecule)
- AOC1 (amine oxidase copper containing 1)
- PROM1 (prominin 1)
- PKHD1 (PKHD1 ciliary IPT domain containing fibrocystin/polyductin)
- ACTG1 (actin gamma 1)
- SCNN1G (sodium channel epithelial 1 subunit gamma)
- AQP1 (aquaporin 1)
- PROM2 (prominin 2)
- SORD (sorbitol dehydrogenase)
- AHNAK (AHNAK nucleoprotein)
- GARS1 (glycyl-tRNA synthetase 1)
- PMEL (premelanosome protein)
- FN1 (fibronectin 1)

GO term: extracellular vesicle
Any vesicle that is part of the extracellular region.
Identifier: GO:1903561
Parent terms: is a vesicle; is a extracellular membrane-bounded organelle
Child terms with annotated genes: extracellular exosome (65); prominosome (2); microvesicle (3)
